Organism: Homo sapiens
Source: miEAA, NPInter mature

microRNAs (18):
hsa-miR-1205, hsa-miR-1207-3p, hsa-miR-1266-5p, hsa-miR-149-3p, hsa-miR-1827, hsa-miR-1909-3p, hsa-miR-193b-3p, hsa-miR-1976, hsa-miR-30b-3p, hsa-miR-3184-5p, hsa-miR-3192-5p, hsa-miR-423-3p, hsa-miR-4278, hsa-miR-486-3p, hsa-miR-589-3p, hsa-miR-650, hsa-miR-765, hsa-miR-873-5p

microRNA set: AHDC1
